# immunodeficiency 14

Organism: Homo sapiens
Source: DISEASES (Jensen lab), knowledge channel; confidence from 1 to 5

A combined T cell and B cell immunodeficiency characterized by B- and T-cell abnormalities and onset of recurrent sinopulmonary and other infections in early childhood that has material basis in heterozygous activating mutation in the PIK3CD gene on chromosome 1p36.22.

Genes annotated directly (2):
- PIK3R1 (phosphoinositide-3-kinase regulatory subunit 1): confidence 5, MedlinePlus
- PIK3CD (phosphatidylinositol-4,5-bisphosphate 3-kinase catalytic subunit delta): confidence 5, MedlinePlus

Identifier: DOID:0111936
Synonyms: activated PI3K-delta syndrome; APDS; APDS (Activated PI3K-delta Syndrome); APD Syndrome; IMD14; p110-delta-activating mutation causing senescent T cells, lymphadenopathy, and immunodeficiency
Parent terms: is a autosomal dominant disease; is a combined T cell and B cell immunodeficiency
